alpha-amino acid metabolic process (GO:1901605)
Caenorhabditis elegans, WormEnrichr library GO Biological Process GeneRIF Predicted zscore

Set type: genes predicted for the term from their co-expression with genes already linked to it

Genes (199):
abts-3, acr-12, acr-2, acy-2, aex-3, amt-3, apt-9, arcp-1, B0222.1, C02B8.3, C03H5.6, C06E7.2, C26D10.6, C34B4.3, cab-1, cah-2, ccb-1, cdka-1, cest-19, cha-1, cho-1, cle-1, clh-2, cpna-5, daf-37,
degt-1, del-1, dgk-5, DH11.5, dmsr-8, dop-2, dop-3, dop-5, drn-1, dyn-1, egl-2, egl-21, egl-36, exp-2, F02C12.2, F09G8.5, F10E7.9, F20D6.8, F25E5.16, F28E10.1, F32B5.7, F44G4.7, F54G2.1, F57C7.4, flp-1,
flp-9, frm-8, frpr-2, frpr-9, gar-1, gar-2, gbb-2, gcy-18, gcy-32, gcy-8, glc-3, gpr-158, H11E01.3, ida-1, ift-139, ilcr-1, ins-3, ins-30, jip-1, jnk-1, K02F2.5, K09E4.4, kcnl-1, kcnl-3, kin-1,
klp-13, kvs-1, kvs-2, lev-10, lgc-36, lgc-38, lgc-39, lgc-4, lgc-56, lgc-57, lgc-58, lim-4, lim-9, lron-14, lron-4, lron-5, lron-6, madd-4, marc-5, mec-1, mec-10, mec-12, mec-17, mec-18, mec-7,
mec-9, mfsd-6, mgl-3, mpz-1, mtd-1, nca-2, ncx-4, nep-11, nlp-21, nlp-99, nmr-2, npr-16, npr-18, npr-2, npr-27, npr-28, npr-29, npr-7, nrsn-1, nrx-1, nssp-30, nssp-52, oig-5, osm-10, pde-1,
pde-4, pdf-1, pgal-1, pghm-1, pitp-1, plc-1, pll-1, prhg-1, qui-1, R02D5.6, R13H7.2, rab-3, rbf-1, rga-6, rgs-6, rimb-1, sbt-1, scd-2, ser-2, shk-1, shl-1, sipa-1, slo-2, snet-1, snn-1,
snt-4, snt-7, sol-1, sphr-1, sra-12, srsy-2, srw-10, sto-2, sul-2, syd-1, T06G6.3, T27A10.2, T28D6.5, tag-180, tbc-18, tbc-8, tmem-132, trk-1, twk-17, twk-43, tyra-3, ubc-17, unc-10, unc-104, unc-13,
unc-17, unc-18, unc-2, unc-25, unc-41, unc-46, unc-58, unc-77, unc-79, unc-80, unc-9, W02C12.2, W05F2.7, W05H12.1, xbx-9, Y106G6G.2, Y119C1B.3, Y73F8A.5, ZC443.4, ZC581.9, ZK1067.4, ZK265.7, ZK54.3, znf-474
